Phenotype: Progressive alopecia
Species: Homo sapiens
Database: Human Phenotype Ontology gene annotations
Description: Progressive loss of hair.
Identifier: HP:0002287
Parent terms: is a Alopecia

Genes with this phenotype in their diseases (4):
- MBTPS2 (membrane bound transcription factor peptidase, site 2): Keratosis follicularis spinulosa decalvans (ORPHA:2340, frequent)
- SAT1 (spermidine/spermine N1-acetyltransferase 1): Keratosis follicularis spinulosa decalvans (ORPHA:2340, frequent)
- LRP1 (LDL receptor related protein 1): Keratosis follicularis spinulosa decalvans (ORPHA:2340, frequent)
- TP63 (tumor protein p63): Rapp-Hodgkin syndrome (OMIM:129400)
